Linc-SCRG1
Homo sapiens, LncTarD

Positively regulated targets (1):
- SKP2 (S-phase kinase associated protein 2): Hepatocellular carcinoma, ceRNA(miR-[0-9]6a), cell proliferation(-);cell migration(-); PMID 33422101
